GO term: cell growth involved in cardiac muscle cell development
Species: Rattus norvegicus
Database: Gene Ontology annotations
Description: The growth of a cardiac muscle cell, where growth contributes to the progression of the cell over time from its initial formation to its mature state.
Identifier: GO:0061049
Parent terms: is a developmental cell growth; part of physiological cardiac muscle hypertrophy; part of cardiac muscle cell development
Aspect: biological process
Evidence codes: IDA direct assay; IEP expression pattern; IGI genetic interaction; IMP mutant phenotype; ISO sequence orthology

Genes annotated directly (26):
- Akap13 (A-kinase anchoring protein 13): involved in, IMP PMID:18951085
- Meis1 (Meis homeobox 1): involved in, IMP PMID:26597775
- Nppa (natriuretic peptide A): involved in, IEP PMID:7657802
- Myl2 (myosin light chain 2): involved in, IEP PMID:7657802
- Gata4 (GATA binding protein 4): involved in, IDA PMID:20971938
- Mir199a2 (microRNA 199a-2): involved in, IDA PMID:17108080
- Mir23b (microRNA 23b): involved in, IDA PMID:17108080
- Mir24-1 (microRNA 24-1): involved in, IDA PMID:17108080
- Prkg1 (protein kinase cGMP-dependent 1): involved in, IMP PMID:19542178
- Mir24-2 (microRNA 24-2): involved in, IDA PMID:17108080
- Sorbs2 (sorbin and SH3 domain containing 2): involved in, IGI with RNAcentral:URS000015930E_10116 PMID:24743145
- Pdlim5 (PDZ and LIM domain 5): involved in, IGI with RNAcentral:URS000015930E_10116 PMID:24743145
- Mir23a (microRNA 23a): involved in, IDA PMID:17108080
- Myocd (myocardin): involved in, IMP PMID:18772130
- Adra1a (adrenoceptor alpha 1A): acts upstream of or within, ISO
- Agtr2 (angiotensin II receptor, type 2): involved in, IMP PMID:21173078
- Ang2 (angiogenin, ribonuclease A family, member 2): acts upstream of or within, ISO
- Agt (angiotensinogen): involved in, IDA PMID:21376054
- Gsk3b (glycogen synthase kinase 3 beta): involved in, IDA PMID:27854077
- Camk2d (calcium/calmodulin-dependent protein kinase II delta): involved in, IMP PMID:21554860
- Nppb (natriuretic peptide B): involved in, IEP PMID:7657802
- Map2k4 (mitogen activated protein kinase kinase 4): involved in, IMP PMID:9769323
- Mir21 (microRNA 21): involved in, IGI with Sorbs2, Pdlim5 PMID:24743145
- Mir214 (microRNA 214): involved in, IDA PMID:17108080
- Adra1b (adrenoceptor alpha 1B): acts upstream of or within, ISO
- Mir195 (microRNA 195): involved in, IDA PMID:17108080
